TG(22:1(13Z)/20:3(5Z,8Z,11Z)/18:3(9Z,12Z,15Z))
Homo sapiens, Harmonizome dataset HMDB Metabolites of Enzymes

Link: http://www.hmdb.ca/metabolites/HMDB51622
Set type: metabolite
Association: protein-metabolite associations by manual literature curation
Measurement: association by literature curation

Genes (34):
- APOA1 (apolipoprotein A1)
- APOA4 (apolipoprotein A4)
- APOA5 (apolipoprotein A5)
- APOB (apolipoprotein B)
- APOC3 (apolipoprotein C3)
- APOE (apolipoprotein E)
- CD36 (CD36 molecule (CD36 blood group))
- CEL (carboxyl ester lipase)
- CES1 (carboxylesterase 1)
- CETP (cholesteryl ester transfer protein)
- CPT1A (carnitine palmitoyltransferase 1A)
- CPT1B (carnitine palmitoyltransferase 1B)
- CPT2 (carnitine palmitoyltransferase 2)
- DGAT1 (diacylglycerol O-acyltransferase 1)
- DGAT2 (diacylglycerol O-acyltransferase 2)
- LIPA (lipase A, lysosomal acid type)
- LIPC (lipase C, hepatic type)
- LIPE (lipase E, hormone sensitive type)
- LIPF (lipase F, gastric type)
- LIPG (lipase G, endothelial type)
- LPL (lipoprotein lipase)
- MGLL (monoglyceride lipase)
- MOGAT1 (monoacylglycerol O-acyltransferase 1)
- MOGAT2 (monoacylglycerol O-acyltransferase 2)
- MOGAT3 (monoacylglycerol O-acyltransferase 3)
- MTTP (microsomal triglyceride transfer protein)
- P4HB (prolyl 4-hydroxylase subunit beta)
- PLB1 (phospholipase B1)
- PNLIP (pancreatic lipase)
- PNLIPRP1 (pancreatic lipase related protein 1)
- PNLIPRP2 (pancreatic lipase related protein 2 (gene/pseudogene))
- PNPLA3 (patatin like domain 3, 1-acylglycerol-3-phosphate O-acyltransferase)
- PNPLA4 (patatin like domain 4, phospholipase and triacylglycerol lipase)
- SLC27A1 (solute carrier family 27 member 1)
